# estrogen catabolic process

Organism: Canis lupus familiaris
Source: Gene Ontology annotations
Aspect: biological process
Evidence codes: IEA electronic annotation

The chemical reactions and pathways resulting in the breakdown of estrogens, C18 steroid hormones that can stimulate the development of female sexual characteristics. Also found in plants.

Genes annotated directly (1):
- SULT1E1 (sulfotransferase family 1E member 1): involved in, IEA

Identifier: GO:0006711
Synonyms: estrogen breakdown; estrogen catabolism; estrogen degradation; oestrogen catabolic process; oestrogen catabolism
Parent terms: is a steroid catabolic process; is a estrogen metabolic process; is a hormone catabolic process
